Gene set: PMC7117665-ppat.1008407.s008.xlsx-Up-regulated-GENE NAME
Species: Homo sapiens
Database: Enrichr library Rummagene signatures
Study: PMC7117665
Set type: gene sets mined from supplementary tables of open-access papers
Resource: https://rummagene.com/

Labelled up (74):
- ADD2 (adducin 2)
- AKR1C1 (aldo-keto reductase family 1 member C1)
- AKR1C2 (aldo-keto reductase family 1 member C2)
- AKR1C3 (aldo-keto reductase family 1 member C3)
- AKR1C4 (aldo-keto reductase family 1 member C4)
- ANKAR (ankyrin and armadillo repeat containing)
- ANKRD39 (ankyrin repeat domain 39)
- ARID5A (AT-rich interaction domain 5A)
- ARMC5 (armadillo repeat containing 5)
- CBLN2 (cerebellin 2 precursor)
- CCDC134 (coiled-coil domain containing 134)
- CCDC28B (coiled-coil domain containing 28B)
- CCL2 (C-C motif chemokine ligand 2)
- CFHR1 (complement factor H related 1)
- CFHR2 (complement factor H related 2)
- CLDN3 (claudin 3)
- CRABP2 (cellular retinoic acid binding protein 2)
- CYP1A1 (cytochrome P450 family 1 subfamily A member 1)
- CYP1B1 (cytochrome P450 family 1 subfamily B member 1)
- DDIT4L (DNA damage inducible transcript 4 like)
- DMRTA1 (DMRT like family A1)
- DPF1 (double PHD fingers 1)
- DUSP9 (dual specificity phosphatase 9)
- EEIG1 (estrogen-induced osteoclastogenesis regulator 1)
- EIF3C (eukaryotic translation initiation factor 3 subunit C)
- EIF3CL (eukaryotic translation initiation factor 3 subunit C like)
- ELOVL3 (ELOVL fatty acid elongase 3)
- EPHB3 (EPH receptor B3)
- EREG (epiregulin)
- FAM222A (family with sequence similarity 222 member A)
- FAT3 (FAT atypical cadherin 3)
- FSBP (fibrinogen silencer binding protein)
- GNRH1 (gonadotropin releasing hormone 1)
- GREM1 (gremlin 1, DAN family BMP antagonist)
- GRHL1 (grainyhead like transcription factor 1)
- GRIN2B (glutamate ionotropic receptor NMDA type subunit 2B)
- H2AC20 (H2A clustered histone 20)
- HELB (DNA helicase B)
- IFIT1 (interferon induced protein with tetratricopeptide repeats 1)
- IFIT1B (interferon induced protein with tetratricopeptide repeats 1B)
- IRF7 (interferon regulatory factor 7)
- IRX5 (iroquois homeobox 5)
- KCNE4 (potassium voltage-gated channel subfamily E regulatory subunit 4)
- KMT5B (lysine methyltransferase 5B)
- KRT16 (keratin 16)
- KRTAP3-1 (keratin associated protein 3-1)
- LHX2 (LIM homeobox 2)
- LYPD3 (LY6/PLAUR domain containing 3)
- MSX2 (msh homeobox 2)
- N4BP2L1 (NEDD4 binding protein 2 like 1)
- NAP1L3 (nucleosome assembly protein 1 like 3)
- NFE2L3 (NFE2 like bZIP transcription factor 3)
- NPY2R (neuropeptide Y receptor Y2)
- NRG1 (neuregulin 1)
- PCDH9 (protocadherin 9)
- PRR19 (proline rich 19)
- ROR1 (ROR family WNT receptor 1)
- SFN (stratifin)
- SHPK (sedoheptulokinase)
- SIPA1L2 (signal induced proliferation associated 1 like 2)
- SLC10A4 (solute carrier family 10 member 4)
- SLC2A1 (solute carrier family 2 member 1)
- SPINK1 (serine peptidase inhibitor Kazal type 1)
- TEN1 (TEN1 subunit of CST complex)
- TIPARP (TCDD inducible poly(ADP-ribose) polymerase)
- TLE4 (TLE family member 4, transcriptional corepressor)
- TMEM171 (transmembrane protein 171)
- TMEM52 (transmembrane protein 52)
- TPRA1 (transmembrane protein adipocyte associated 1)
- TUBB3 (tubulin beta 3 class III)
- WNT9A (Wnt family member 9A)
- YY2 (YY2 transcription factor)
- ZNF296 (zinc finger protein 296)
- ZYG11A (zyg-11 family member A, cell cycle regulator)
